mitochondrial fission
Xenopus laevis, Gene Ontology annotations

The division of a mitochondrion within a cell to form two or more separate mitochondrial compartments.

Identifier: GO:0000266
Synonyms: mitochondrial division
Parent terms: is a mitochondrion organization; is a organelle fission
Child terms with annotated genes: mitochondrial membrane fission (2)
Aspect: biological process
Evidence codes: IEA electronic annotation; ISS sequence or structural similarity

Genes annotated directly (5):
- mff.L (mitochondrial fission factor L homeolog): acts upstream of or within, ISS; IEA
- mff.S (mitochondrial fission factor S homeolog): acts upstream of or within, ISS; IEA
- mul1.L (mitochondrial E3 ubiquitin protein ligase 1 L homeolog): acts upstream of or within, ISS
- slc25a46.L (solute carrier family 25 member 46 L homeolog): acts upstream of or within, ISS
- slc25a46.S (solute carrier family 25 member 46 S homeolog): acts upstream of or within, ISS

Genes annotated directly: acts upstream of or within, IEA (5):
mtfr1.S, fis1.L, mtfr2.L, mtfr1l.L, mtfr1.L
